GOMF_QUATERNARY_AMMONIUM_GROUP_TRANSMEMBRANE_TRANSPORTER_ACTIVITY
Homo sapiens, MSigDB 2026.2.Hs, GO molecular function

quaternary ammonium group transmembrane transporter activity

Exact source: GO:0015651

Members (14):
SLC22A16, SLC22A4, SLC6A20, SLC16A9, SLC22A3, SLC22A1, SLC22A2, SLC44A4, SLC22A15, SLC6A12, SLC6A14, SLC25A20, SLC22A5, SLC25A19
